urogenital system (part 2 of 2)
Homo sapiens, TISSUES (Jensen lab), knowledge channel; confidence from 1 to 5

The urinary system and genital system considered together.

Identifier: BTO:0003091
Parent terms: part of whole body
Child terms with annotated genes: reproductive system (8277); urinary system (1555)
Aspect: BrendaTissueOBO

Genes annotated directly: confidence 4, UniProtKB-RC, continued:
MUC6 RBPMS ASCC3 TIMP2 MICALL2 GRB2 OTUD7B MEX3D CDC42EP4 NAT14 PLA2G6 EOGT UTP15 THOC5 MCM2 UMOD SIPA1 BPIFB1 ATE1 CDY2A ATP6V1H MIOX TBC1D31 C19orf18 GFER
POLR1E NCAPH IQGAP2 ADAM7 MED8 TPT1 TEKTL1 SLC9B1 PRKAR2A KCNT1 PLK1 ZNF329 DBNL LAMA5 SMG8 PLEKHG4 LYPLAL1 RAD23A SPAG11B FMNL3 POC5 SHOC2 MYLIP TAF6L CA5A
CENPS RHOBTB1 MT-ND2 HOXA3 SLC12A4 RPS19BP1 FLRT3 PSMA8 SPTLC3 OR6K2 FAHD1 ARHGAP5 STARD5 SNTB2 RRBP1 NEK3 ZNF680 SLC7A10 EDEM2 MGST1 ANAPC2 HSFX2 SLC67A2 DIABLO LIN7A
COX6B2 S100A2 NEBL SUGT1 AKAP1 IL36B USP38 ZHX3 KIAA1586 SS18L1 BET1 NIFK PITX1 STAU1 DNAJA1 ECHS1 KLHDC7A EFCAB3 LIPC CSHL1 PPM1M SYNJ2BP RBPJ TSPAN14 MED4
RORA APOBEC3F CAPN3 TMEM9B WDR45 RNASE7 CLEC7A PINX1 HACD3 SSUH2 ZGLP1 REV1 ARRB2 A8K9N1_HUMAN B4GALT7 CPXM2 ECD PEX14 TMEM254 PSMA7 RAG2 OR10A4 MLH1 H2AZ1 SLC6A13
CFAP410 SEPTIN10 PSAP KLHL12 WIPI2 HCST OR2Z1 TMEM63B BYSL ORMDL1 RAB3GAP1 NFE2L2 RYR1 VPREB3 CDAN1 SPATA31F1 RBM34 ANKS6 CDC42EP3 PTBP3 FBXO33 RAB24 TMEM186 TUBB6 SVIP
DNAJA3 EDEM3 SPACA1 OR52H1 ABRAXAS1 KRTAP2-4 MED25 IFNAR2 SNX9 CEP63 ZCCHC4 SUMF2 ETAA1 GLCCI1 ASS1 GNG5 SLC38A5 VPS18 PHACTR4 DBP BPIFB2 C1QTNF7 WBP2NL NTMT1 KDM5C
CYP4F22 ZNF264 ARHGEF9 OR52K1 MOSPD2 ZFYVE9 GNA15 ZNF326 GORASP2 POGLUT1 PRKACB STK25 ARAF TPP2 TRAPPC3 ESRRA DLD H4C11 DNMT3B PEX12 LIN54 FGF18 DGLUCY TRPV1 ANGPT2
GEMIN4 NIPA2 NECAB1 ZNF615 PODN ENPEP ADNP PCYOX1 TTPAL ANXA6 FABP5 OPN3 LCP1 OR52N5 PTPRG DNAJC21 H3C1 LMO2 PLPBP RTKN2 ST3GAL5 EFCAB5 LCMT1 BCKDK NME7
PBLD AHCYL1 ATL2 TBL3 ZMYND10 THAP11 RAP1A LEF1 TIGD5 NUP133 SLC18A2 NFYA WDR24 APOLD1 SLC4A9 SEMA5B MYO3B OR1J2 PRKCH SYCP3 HGF TOPAZ1 TTLL10 ZNF747 BAG3
PDE11A NT5DC3 SPACA7 MAP4K3 FRMD3 RAE1 CRIPTO CFAP263 PAK4 CYP11A1 UBTD2 FASTKD4 PIK3C2B NEK5 SIL1 NCAPH2 ZNF629 CEACAM19 PAN2 CYRIB DHX29 BOD1 A8K613_HUMAN LRRN4CL PPT1
JTB TMEM126A SYAP1 NSD2 STEAP3 XRN1 PRSS57 PTPRK SUMF1 RPS4Y1 IL7R RNASEL GDAP1 DOCK5 CPM ZNF581 CALCR ACP2 TFB1M MOS MPV17L2 IRGC AKAP12 NPAS4 GAPDH
ALDH3A2 PPCS FASTKD2 MON1A DPH7 ZSWIM2 CYP4F2 GRB10 OTULIN HEPACAM2 OR7A5 MTERF1 ZNHIT3 REEP4 OASL GYS1 MCTP2 CHTOP B4DIM8_HUMAN WTAP SLC7A11 HSD17B7 CTTNBP2 MBOAT2 POLR2L
NR2C2AP SLC2A9 IL25 CEP112 PABPN1L RGS7BP ZNF775 ECSCR IFRD2 LDAF1 FRMD8 CAPZA2 SEL1L3 ZP4 H3-5 SLC26A1 DPY19L3 DMKN SERPINA5 ACOT4 SREK1IP1 USP5 SPECC1 EFHD1 PDCD11
GSTO2 ALAD DYRK1B RIC8B PPIL3 UCHL5 CYP4A11 MGST3 CDH12 KIAA1217 CAPSL PRMT9 SIKE1 RNF170 MED1 PLXDC1 CLUH P3H1 PNISR TACC2 TC2N MIGA2 ZNF814 SLC26A11 SORBS1
YTHDF2 ECT2 POLK MAGEB18 THAP3 GPR176 ZNF384 GPR137 MEF2B ZYX VMAC PPP1R13L MIB2 CDC37 SERPING1 VPS29 SGK1 IGFBP1 PCGF2 GRK4 RNASEH1 EMD ADCY4 CISD2 FLT4
SNX11 AASDHPPT TDRD9 ATP6V1B2 CCDC62 MOB4 AKNAD1 ITM2C PTCD2 TMEM107 CCNDBP1 DNAJC13 ATP12A OCM2 ZSCAN21 CEP250 TDRD6 WDR59 RNF212 PABPC5 PSMC3 STARD8 TPTE2 MAFF NINL
ACR CLDN6 AMOT FSHR CERCAM ACIN1 CBX6 ABHD15 PIAS2 AKAP11 MMP11 PCLO CNN1 ARB2A PUS10 JAKMIP1 SLC14A2 HTRA1 ITSN1 SPDEF PPIP5K1 OR7D4 DHX15 MTMR9 ITGB6
TSLIG2 OR2AG1 MTFR1L XPO5 EXO1 OR2L2 KPNA6 COQ10B MED6 TKTL1 NCSTN RNF113A PTPN12 ZNF550 ERRFI1 SERPINB5 MBNL3 PRSS12 HSF2BP RAN TEX28P1 SPX TEX14 MDH1B NAA60
SSBP3 USP8 ABHD4 IFNAR1 HSD11B1 GLE1 PLCG1 R3HDM2 TMEM203 PCTP MELTF AGTR2 TP53 PWWP2B FSCN1 DSN1 ZSCAN5A VWA5A SCNN1B ANHX UBP1 PROM2 ZNF776 PAQR5 XBP1
SPATA33 SERPINA1 NTN1 GTSF1 GRHL3 ZNF438 CES2 UBA52 OXA1L FAP USP39 GGCT TMEM40 CHMP1A PIP5K1B SLAMF8 XPA ESF1 REM2 SECISBP2 ARL15 SNX17 SERPINH1 SLC43A2 CEP44
HSPH1 SLC16A10 FBL PMEPA1 GLG1 TRADD PGF NOXRED1 USP47 ERBB3 RNF7 SLC35B3 MED7 MED29 CSF3R ZFYVE1 DPYS HS6ST2 B2R5R8_HUMAN USE1 ERO1B ULBP3 KRT18 RAB3D PTN
CHRAC1 TPK1 MITD1 POP7 COL6A2 PNP ECI1 OR52E8 OGFOD3 TBC1D23 EBF1 PLXNB2 SIPA1L2 HOOK1 CCNE1 QPCTL PASD1 DRC3 XCL2 SEC61A1 EIF5B SIRT1 MAP1S PGC ZNF600
ADCK5 MAP4K5 RUBCN HPSE RABIF PPP1R35 CCDC40 VAX2 RPL8 DGKD SMC6 CCNY ARHGAP11A RCN1 RPS6KA3 PRKDC SUSD3 SPIRE1 TEX19 RPS3 TSKU KIF2B ST3GAL3 FAM234A ZNF397
NLRP1 RGS10 OAS2 SDCBP2 LEO1 KDSR KISS1R SMYD5 ZNF117 RGPD6 MARCHF7 MRPL4 SIRT3 ATXN3 KLHL5 SPATA2 PAN3 RPL35 MNS1 FNTA DBNDD2 SUSD1 PMP2 CCT2 ESR1
DHX30 FHL1 SLC45A3 PSMD1 MAST2 CSGALNACT1 KRTAP1-5 LMNB1 SSX4B LRGUK NPC1 PPT2 NUDT3 SLC23A1 MUC16 B3GNT3 HSD17B2 GHITM RXYLT1 PLEKHM1 NCR3LG1 MMP16 S100A4 SCEL PRKCG
DENND5A ROBO1 H2BC1 MEP1B DNTTIP2 SPATA31A3 ARHGAP21 KRR1 CNOT4 DOCK1 ZNF625 KMT2A SLC41A2 CLMN KIF27 C6orf62 PRRC1 PCNX4 POGK ZFYVE19 NBL1 IL17RC GAS1 RPL10A PUS7
ANP32E ZSCAN2 TMEM31 XCL1 SF3B2 MAEL KCTD7 SENP1 DEFB118 MYOCD GUCA1A RAPGEF1 POU5F2 TINAG MRPL33 SOX18 STPG1 WDR11 NT5DC1 NBN DVL3 TLR7 UBTF PRMT7 UQCRB
MORC4 PDZRN3 PON2 XPO7 TP53TG3C ACTN1 SPATA22 TMEM9 PLA2R1 CPXCR1 FMO5 A4GALT GPS1 PGAM1 PRICKLE2 GJA5 USP30 SIRPG SFXN4 RSBN1 APOA1 TMTC1 CHCHD4 RNF149 MTMR2
CREB5 AMPQ_HUMAN NDST1 ZNF507 PCGF6 SUN5 OR9A4 RARB MPHOSPH10 CEP85 TMEM87A SP3 LY86 FKBP4 RNF217 KIF21A LRFN1 DDX51 NEU3 WDR55 HP DPY19L2 ZNF267 COQ9 CDKN2AIP
MMP14 PPIH PPIB MTR ZNF385B PAX2 CMKLR2 STIP1 POLA2 MAU2 RAB11FIP1 GLUD2 HIKESHI PRMT5 GNA11 HDDC3 P2RY12 ZGPAT SORBS2 NCAPG2 DPP4 NUBP2 CCZ1B GMPR2 STARD9
PLEKHA8 SRSF2 PPP3R1 RNF38 MS4A7 ENOPH1 UBE3A HSF5 CLTRN SNRNP200 HOXB8 DRC8 DMTF1 BRMS1L DZIP3 SNRPE TESMIN CAMSAP1 SUCLA2 NFKB1 SLC5A6 EIF4G2 TSSK3 DCLRE1A ZNF93
LRP1 UPP1 CNPY3 ADAM12 MECP2 RNF14 HS3ST3B1 ZFAND3 CIRSR PNMA1 AP3M2 LARGE2 CDC50A RNF216 POLG GC PLCB3 CSNK2A1 NUP35 CSMD3 SERAC1 DIP2C RAB22A ZCCHC7 CD34
LYPLA1 SLA2 MID1IP1 INTS8 EBP POLR2K LYPD6B AP1AR PCCA PRICKLE3 CCN2 RFC4 GRAMD2B SKIC8 CSNK1G3 UIMC1 ZMYND19 CIAO2B APOL4 COX7B AGBL5 CLDND2 TOMM22 ZNF605 ADAM11
CHST3 REPS1 GASK1B ZP3 TPBG TMEM97 OXLD1 PPP1R14C HMG20B CHST1 E2F8 ZNF764 TJP2 ATIC SLC35G3 LAMP2 MSMP ZNF334 ZNF622 UBAP2 ZNF383 SOD1 ROGDI SEPTIN7 SLC3A2
ACOT9 SEC31B AUTS2 VSNL1 DLGAP1 WNT7A OLFML1 TMEM174 ARHGAP26 FLNB PALS2 FXYD6 PSIP1 TAB2 CEACAM21 RNF125 DEFB125 PIK3C3 PLXDC2 DEFB106A MTA2 EEF1E1 MRPL15 RXFP1 PSMD10
SLC6A15 H3C6 CYP4Z1 USP51 PNPLA8 SLX1B PEX5 C20orf141 PRMT6 TRPS1 DEPDC7 SLC6A12 BMPER MYL2 SLC39A8 GET3 PRKACA CTNNB1 PTGR3 C1QTNF9 TNFRSF1A DNAJC5G SMNDC1 ESR2 PSMD2
EXOC7 CTR9 ZNF580 MAPK11 LNX1 RBBP8 DNAJB14 ALDH1L2 PRDX6 SACS NUDT18 HOXB3 SNAPC5 PAX4 RASSF6 BTBD2 SPATA6 EYA4 SNX7 NPR2 SDK2 AGRN CT83 SRSF12 ZNF512
GALNT6 MINDY3 NDUFAF7 MOGS H4C3 KALRN TRIML1 NTRK1 TRIM49 PERP ZNRF4 BTRC COG5 PRRX2 ADRB3 H3-3B XPO6 CALR3 CERKL CFAP58 NBPF10 HYCC2 FLT3 SGPP1 EMC1
DDX31 CHSY3 NOA1 UPK1A DARS2 SDC4 EFHC2 PLPP1 CAMP_HUMAN GSTA4 FAIM AAMP PERM1 DHX40 ARHGEF26 LORICRIN SLC5A10 SYMPK PPP1R12C BCL2 GK SPANXC RSL1D1 ACADVL TSG101
MT-CO1 EGFL7 WDR41 NLK TTLL2 KLF10 LTN1 PRKD1 ECM2 PYGO2 ADGB MYL12A THSD1 SLC12A7 TTK EMC2 TDP1 SYNJ1 SPO11 ZNF419 PSMA3 RPS19 NRIP3 DYNC1I2 MCAT
ELF3 SPA17 LRRC37A PRRG4 TNFSF18 ZDHHC3 ADRB2 MADD ZNF439 TMEM256 UGT2B7 TRAPPC9 H4C1 VPS13A WNT4 XKR3 ST8SIA6 FIP1L1 PCDHB13 EVA1B NAPB FAM107A B3GALNT1 CYS1 CASP5
SCML2 F8WBD0_HUMAN MICU2 XRCC5 CDK10 RHOT2 ALG3 TNIK KCNK6 WWC3 MEIS3 GIGYF1 CAPN15 NRXN3 ADAM2 TLL1 CD52 TUBG1 KIF20B NAPSA TSFM FBN2 FAM3B PTCD1 SNRPD1
SHMT1 HTR1D SSX2IP ZNF658 GDF5-AS1 IRF6 MIDEAS CFAP298 NAV2 CALB1 H4C16 ZNF331 ELP3 DDO AK8 URB1 ZRANB1 DHDDS LY6K PDE4D NKD1 SH3GLB1 SENP7 FAS SLC5A3
CYP4B1 PLCB1 PAOX MAPK6 RBBP6 CWF19L2 BAP1 FKBP3 HGD HSPB1 ATG4A COL9A2 MRPL43 FBLN5 MYADM GJB7 DAZ2 SNCAIP ASZ1 TFAP2C NEGR1 C16orf78 EPX SLC22A13 NLRP5
ADIPOR2 NOS1 RPN2 SEMG1 TMEM198 PHC3 MIMS2 TMEM258 RPL28 PIDD1 B4DF76_HUMAN HPS6 CDK17 HOXB13 GCSH IGFBP5 DDX54 Q86TU3_HUMAN CD99 PDPK1 RBM48 ZNF394 CNNM1 POMP PLIN3
HIGD1B FANCM TMC2 ARHGAP45 THYN1 SETD3 ANXA3 SLC46A2 OVCA2 CDHR1 LHX8 AP5S1 LRRC1 CLEC3B HTRA4 MAN1A1 CFAP53 H3BT92_HUMAN PAM FCRLB KCTD19 EPN1 INHBA LIG4 MIS18A
NDUFS1 YWHAE BCAM ZNF546 KCNJ1 CPPED1 PSD4 ATP5PD CDIPT NUPR1 TASP1 COLEC11 CYLC2 CCDC38 ALG6 MSLN FBLIM1 CDC23 SGCE ZNF165 ASB1 PHACTR2 SEPTIN11 MAGEA3 PNPT1
CTSZ RAB15 WDHD1 KRIT1 TBC1D3 H3BM72_HUMAN DAGLB TREML2 DENND1A MPC1 PSMD6 ASB13 ELF5 PRR11 DUSP6 PCYT2 SHISA4 FUBP3 MYL6 SUSD2 VSIG1 NOS2 PRPF38B PDE6D BLTP1
PFDN2 MAF CAPG AIF1L GOLGA8F CCDC134 GCNT7 RPAIN TBC1D10B MRPS31 SSU72 TMUB2 ZP2 VAMP1 MLC1 ARID2 CCDC8 CLINT1 IFIT1 MAP2K7 CDC73 SLC4A11 E2F4 TBCD BAZ2B
TAOK1 PNKP FN3K ADRA2C SLC16A7 SLC25A11 FAR2 LOXL1 PPP6R1 KAT14 RILP STAT3 PEX5L SETX HPGDS BMF CLPSL1 CDC42EP1 GNG7 FANK1 ARMCX1 COP1 NAGK TMEM196 NOP16
SPC25 ETF1 SOCS3 WFDC2 ATG101 L3HYPDH CRAT GSTT1 SECTM1 SPATA24 DRD5 MCF2 AP1G1 GTF3C5 ATP11C TFG B4GALNT2 SPOP TRAK1 H3C7 NKD2 SEPTIN8 GRHL2 ZNF202 GSTCD
HPGD P2RY14 KSR2 DEFB105B RANGAP1 EMILIN3 UQCRFS1 MLLT3 CLPTM1 ACTG2 PPAN AP2M1 CDKAL1 NOTO NETO2 HYAL2 PIGO SLC9C2 NUP62 RANBP10 NAPA AMBRA1 MDM4 ANXA2 MAP7D1
GUCA2B RCOR3 PIGT DZIP1 DTNBP1 IL4R TUBA3E MMP7 GSTM4 PPP3CC PLAAT4 ALDH1A2 KRT80 NR0B2 LGR6 GALK2 ST3GAL6 LPCAT2 NBPF15 UBE2M SKIL MEA1 RPL22 PTRH1 OR4D1
CLDN14 SLC45A4 IPO7 ZNF611 HOXB4 PRPF6 ATP5F1B PSMB2 ECI2 BNIP3L GABARAPL1 CPQ HLA-G TUFM RBP5 AGBL2 PRR5 CATSPERD MYOZ3 ZNG1A RIBC2 TSPYL6 TLK2 TBPL1 KLHL13
AGO1 MYDGF AKT1 IVNS1ABP ZNF687 KIF7 WFDC1 GRHPR FREM1 FTCD STRA6 ZNF146 SLC22A3 ZRANB2 UFL1 REXO2 ANKMY2 MAOA PDGFB CMTR2 TMEM170A UPF1 BLTP2 ADGRF4 LSR
ACSBG2 TUBGCP5 PTPN2 CASKIN2 TREH RBFOX2 TACSTD2 MS4A4A EFCAB14 DDX19A OR4D5 PLPP2 SLC2A2 PREX2 HNF4A CASZ1 PCIF1 CALR PCF11 S100P TNS2 EPB41L5 KLK5 MYCL RFPL4B
SUCO JMJD8 RELL2 ACTL6A NXF2 IL11 KRT4 CS CXCL8 ZNF541 GTF2IRD2 KIAA0753 CAAP1 DSC3 CCN3 OR1C1 CSN1S1 PPM1J PTRH2 CD86 INHA SLC68A1 MTA1 PUS3 VWF
TACR1 CBLL1 CTSD HOOK3 ODR4 F10 APLN N4BP1 IYD LIAS LYPD3 ERCC6L2 CSPP1 P2RY13 TAX1BP1 BTC MRPL41 FRMD6 OCM CNOT7 CYYR1 SLC6A4 NYNRIN PSAT1 ARG2
PCSK7 PHF21A SGO2 HSD17B1 IGSF8 DCAF10 NUP155 CDK16 KRT19 ZNF485 HMX2 INO80D ABCC12 CYP27B1 DONSON MYT1L RP2 EPHX1 DEFB128 GGPS1 BPIFA3 COMMD4 ATP2C1 ZNF324B GMPR
FBXO5 TEAD2 UFSP2 LRRC32 TP73 SPRTN EIF5AL1 SCAND3 FBXO34 AJUBA GNPTG TWF2 POLL MED20 SLC1A5 BMP4 PRPF18 SLC9B2 ZBTB35 SCARF1 WIPI1 CBR3 CAMK2B CD2AP CCAR1
SLC22A12 IQSEC1 MTTP MASTL CLSTN2 RHPN2 SLC66A2 SERPINB2 APOBR SARS1 RNPC3 PTGIR VPS33B DPPA3 CHMP6 TSNARE1 SHCBP1 NPS DMAC1 GPER1 UXT TRPC4AP CASC3 ATRAID ARMC6
RAB13 ZNF704 WDR26 AEBP2 SPAG5 TGM5 NPRL2 TBC1D3B SLC6A6 QTGAL ARL6IP4 TAOK2 MOV10 MAP3K7 RGL3 RFX6 KRT83 LHX9 DDX25 CARF HSD17B12 SARNP FBXW5 MEIS2 HHLA2
CRABP2 BLOC1S4 DCAF13 STK36 ARFGAP3 MYO15B TGIF2 AOPEP EXOC4 NIT2 RANBP17 TBC1D22B MEFV TMEM106C ULBP1 FLG CD274 CEP170 ZSCAN23 ZNF257 ZBTB41 CHFR NANOS2 CH25H FKBP9
MYBBP1A ZNF547 OR10C1 RAI1 EBAG9 MMRN2 ARL6IP1 ARRDC4 ACTR1B SLC20A1 HOMER3 FBXL22 CDK5RAP2 SRPK3 GNAQ FYCO1 NPDC1 NBPF9 BCAT2 DDX52 ACSL3 ODAD3 PGM2 ACP1 ZNF251
DHCR24 ATAD2 TBC1D17 MIB1 LIMK2 HDAC4 ARFIP1 TCP10L2 ZBTB14 MFSD8 CDH3 SNX8 ZNF577 TPTE INSRR CDC42BPA ZDHHC18 CLASP2 LTAP1 SUV39H2 BTBD6 CALCA UPK3B SPARCL1 HIBCH
STRADB MRPL3 PPIF H3BMM0_HUMAN TXNDC9 MYBPH GLTP ACVRL1 PTX3 OAS1 ZSCAN22 RFXAP PARP9 GRIPAP1 SPEF2 CKAP2L CDK14 ACAD8 IER3 CTSS FCN1 ZNF568 KEAP1 TXNDC2 NHS
MFSD2A RHOT1 LYPD1 NECAP1 SUPT4H1 PHKG2 DOCK9 PKN3 WNT10B SLC25A35 TBXA2R DSG1 SREBF1 HTR2A ZNF543 ZMYM6 DEK FXYD7 MGAT2 RPS4X DDRGK1 TAF3 SBSN DEUP1 ACKR2
SHB EMSY TEX35 YBX3 AURKAIP1 UGT2B15 ZNF613 CYP2C8 ATG9A IL36RN CLOCK NUDT16 SLC25A2 MARF1 TMX2 LIAT1 MAPRE3 PTPN1 CLASP1 EIF4EBP2 PRPS2 BTG3 HP1BP3 KCNK3 PLK3
NACA ELK1 GOLPH3 FNDC1 GALNT18 ADSS1 BLZF1 PRKG1 RECQL5 CHEK1 ABCF3 OXSM GYPA STAT1 CHORDC1 SYCE1 ATP5ME TIMM17B STARD7 TP53TG3 ECHDC2 ZNF606 TMEM168 SET ERG
H4C12 GGT6 REEP1 ZCCHC14 MT2A PPP1CA THEMIS2 GPR146 SCN1B FOXA1 GRK6 NEDD4L CTXN3 LRG1 CRELD1 ART3 KLK6 NRF1 CFAP184 DUSP12 NPC2 SLC25A26 SYT16 NRAS MUCL1
SOHLH1 SH3BP4 MB21D2 OLAH DCAF15 FRAS1 OSGIN1 IDH3B AURKA ZNF28 TMEM53 GSTP1 HLTF DSTYK TM2D2 COL17A1 CDC5L HPN ZNF502 UQCRC2 NOP9 DHRS7B RABL3 DCAF4 MAGOH
GK5 CBX1 IL17RA ZNF607 ATG4B DPP9 GLMN PRKD3 ZNF585B SLC13A3 YWHAZ RNF223 H1-2 ZBTB17 ZC3HAV1 ZNF365 FAH PARD3 BRAF PKMYT1 SCARA3 GLS PECR ACSL4 COL5A3
GRPEL1 PAK1 TSPY1 GAPVD1 CAB39 CALM1 MCUR1 ENO1 NDNF SFTPD TMEM132A FOXO1 HAPLN1 NUP88 ZBTB7B KASH5 STEAP2 CFAP70 NUP85 USP26 LARP4 ABHD14B TAC3 IFT43 CCDC9
ZBTB18 NUDCD2 TCEA1 INO80 ABHD12 EML5 RPS14 B4GALT3 LIMCH1 ZMPSTE24 CDKL3 DUSP5 CDKN2C CRYGB RSBN1L SYPL2 FADS2 BCDIN3D RPL13A PRKRA NUP210 GAREM1 PDSS2 RGS22 CAND1
SIMC1 SUMO1 INTS13 AVEN PAF1 HOXD1 NUDT12 CGREF1 ARL17A NR3C1 PRDX1 NEK10 HOXB9 RBMXL3 RNFT2 TTC28 AKAP19 TAGLN2 WDR6 OVOL2 NSUN3 STK32A DYNLT4 GMNN NET1
CEP72 PCOLCE AHCY ATAD5 RASGEF1C TTC19 PYCR1 SULT1A3 ARF5 EXD1 C14orf119 P14 HIPK1 HES6 CCL2 NCDN ERMP1 SLC30A3 LRRC41 MZT2A SPATS2L LRIG1 NUP43 AREL1 EME1
NME9 ZNF396 CSNK1A1L FUNDC2 ZNF160 FHOD1 SAE1 HIBADH PLEKHH2 WIPF2 SLC2A5 B2RA73_HUMAN TBP ELMOD2 PRKCZ TFIP11 GRSF1 GNAO1 LDAH DSEL ZKSCAN3 C6 CBX5 CRP ZBTB33
TMEM234 HMGN1 RSPO2 KCNJ6 XK GADD45A IL10RA CAT QARS ATP8A2 MAP3K12 PLA2G2A ILKAP PDK3 CAPNS1 RPS6KA1 CDC34 POLR1G KDM4C RFK ZC2HC1C ILK PHC2 STX4 LLPH
RNF145 MMP19 NOXA1 NMRAL1 CYSLTR1 ADAD1 RNLS VCPIP1 FGFR2 PIGP SHISA3 HOXD8 ARHGAP8 DIAPH3 RNF123 TGIF1 PISD CRH NUP153 RNF128 B4GALT1 AP2B1 SESN1 DDX21 IKBKB
UBB LRRC8D C5orf46 GMPS TNFRSF10B HEBP2 OR5C1 SMUG1 UGT8 SVOPL MRPS17 PTPRA SNX13 CUX1 RNF186 TAF9 VPS39 MAK16 DMRTB1 UBAP1 SYCE2 DENND5B TXNRD1 ZNF236 SEMA3C
WDR83 CD320 PRPF39 PMVK NPR1 MDN1 NEURL4 SLC6A8 GPC5 SLC22A7 RMI1 TCP1 CCDC110 RAB40C TIMM17A CST8 CHAC2 FKBP15 YIF1A CTAGE1 MT1X PIBF1 AGFG1 SMAD7 AP1S1
FAM81B TOPBP1 OR6F1 ASF1A SAMD4A NXF2B CBLB A8MZD0_HUMAN OR6B1 MPP7 SOX4 STAG3 FH EPS8L2 KNG1 SIDT2 VRK3 TSSK1B JCAD RAB12 EPHX2 SPATA31A7 MEDAG FBXO9 ALDH3B2
CTSA ROMO1 TSPAN15 SYTL2 TAF7L DEFB105A ULK3 PRSS54 CCNH SEPTIN6 GLA MOB2 STYX CTC1 MCOLN3 WNT16 PPEF1 GOLGA1 ZXDA HMGN5 LUZP4 RPL21 CLEC1A DIPK2B PIP4K2C
NOC4L SLC36A2 TOB2 ATP13A1 FSAF1 GSTK1 ADAM33 EPRS1 ROPN1 CKS1B CWC22 DOC2A TMEM100 NOG KRCC1 GFUS SRXN1 KRT10-AS1 ZNF740 LATS2 COPB2 CNEP1R1 INTS5 FTSJ3 CALML4
GRIK4 CSK CD209 MOCS1 PGK2 OTOG PELI1 ZMYM5 CBR4 FSCN3 ALPG SUPV3L1 COL13A1 FABP3 WDR44 CCZ1 KLC3 PRSS38 PIGY WEE1 CA11 GDF3 BMP2K PLCD4 CCR7
RSPH6A FAM32A MGA SPOCK1 PPP1CB DPT METTL4 NPL RACGAP1 ZNF335 ZC3H4 ANKRD13A ATF5 MVB12A COX15 IFNA2 GPRC5C ZNF428 GADD45B PTPA BARX1 H1-0 GAL3ST4 SLC35E3 PSMB3
ZNF573 RBM28 KCNE1 DELE1 UBASH3B P2RX4 SPACDR HBG1 UBE2E2 CD47 MOCS3 SSMEM1 AKAP3 MXRA5 ADAMTS7 ANKEF1 PLA2G1B OIP5 SYCP2 TOR2A RDH5 FGF13 NUP107 SPDYE1 TLR5
BCAR1 NOTCH2NLA STRBP ACTRT1 SLC35A4 F2 GLIS3 CCNB3 OBI1 RXRA ZNF420 CARD14 CATSPERB ANO4 CHIC1 ZNF85 PALD1 PSMB6 RAB14 IL2 EPOR BRF2 STC2 CCDC13 NDRG3
FKBP14 DSC1 COG3 GALE UPK3A MAGEE1 FYTTD1 RABL6 PSMA4 FMOD TMEM132C PTPRU GPX1 KYAT3 MELK ZNF660 TRAM2 MOB3B CETN3 RALBP1 PRND ZFP91 ZNF732 RBSN USF3
CALHM6 RPL34 HDAC7 SSRP1 NUP42 PDZRN4 ARHGAP10 CYB561 IL1RAPL1 CORO6 JAZF1 IFT56 OR52D1 OR2L3 H3BN98_HUMAN UBE2NL RBAK ANGEL1 SMN1 CIRBP KPNB1 KGD4 ZNF225 HMBOX1 SNRPA1
DAOA RAB1B ZNF431 GDE1 MAP2 SLC17A4 I3L0E3_HUMAN GALNT4 ACTR10 USP16 SYCP1 MRAS SMARCAD1 PMPCA JUP ATAD3C RNF40 CIAPIN1 TEX12 CHCHD1 KCNV1 POM121C KLHL7 PRKACG POLN
ZNF678 NT5C2 PPM1A EML1 NCS1 PARP12 TOR1B GGA3 TMEM205 GPRC5B ARNT HSPA14 SPATS2 PRKRIP1 ADPRHL1 OXGR1 ZNF41 DSE RPS29 CDYL TMT1A LDLR GSKIP GH1 DNMT3L
MMP10 PHLPP2 GRHL1 CHAD CHKA PANK2 FEM1C PAAF1 TMEM78 DEFB132 NLRX1 PUS1 USP10 TRAF3IP2 ANTKMT CCNQ TRIT1 ZNF688 SEPTIN12 MAN2C1 MTFR1 EFR3A RTN3 TRAPPC1 IRX4
KATNBL1 GSTA3 GOLGA5 GALC ENPP6 GAS2L3 IWS1 ZNF318 USP9Y ARGLU1 RFT1 BDP1 COL3A1 AGGF1 KLK8 FKBP5 TFCP2L1 SCO1 MTARC1 MATN2 LGALS14 XRCC3 C9orf57 CRISPLD2 OR6V1
ZNF43 NRK ERP44 ERVFRD-1 MAGEF1 OR4F6 SLC31A2 MANEAL CTNNA2 PLS3 EIF2S3B TMLHE SLC25A33 ID4 GEMIN5 SNU13 GCC1 OSBPL6 GSTO1 ARID3A ADAMTSL1 NKAP RNASE6 ACTR5 TBCB
CTSF HMGA1 DMD HMOX2 PTPRB MRTFA CWC27 TMEM54 SERINC2 H3BPM9_HUMAN PRM1 LRRC59 IFT122 TGM2 SOX5 KIF6 USPL1 SDHB TUBD1 UGT1A10 TSPYL2 RBL2 RAB35 KDF1 FSBP
USP37 PUDP HEATR6 ASB3 XPR1 SRPX TCEA2 MSH2 MMP2 LUM LITAF RCC1L ABTB2 U2SURP TRMT10A FTO EDC4 KLK1 SETD4 FAR1 VAMP2 CLCN2 ZNF691 SPZ1 SERINC3
PKD1L1 FGFBP1 PSD3 ERAP1 LIPE ATP1B1 RNF144A FUCA2 IPCEF1 DAZL UHMK1 CIMIP2A DCAF7 ASNS GIN1 UBXN7 PML UNC119B NPHS2 PNMA3 NCOA7 MTO1 APOL1 NFX1 PPIL2
ZNF765 EFCAB10 BTD CEP290 COL15A1 DNAH17 TSPYL1 BAZ1A FXR1 APLP2 ABCB9 GPR18 EML2 LIN7B ARPC1B TMEM217 OSTM1 SULT1C2 TKTL2 FBXO31 ZNF235 RPP38 GAPT DENND2D YEATS2
CRYM TICAM1 KIR2DL3 ROPN1L CEP85L FAAP24 GPR87 RTF1 TGFBI MYC TMEM178A MT-ND1 CARHSP1 CYBRD1 IL37 SMARCE1 EZR CHRDL1 MAFK UPP2 ZFP41 PDK4 DYNLT1 UCKL1 LRRC40
DHRS4 ZNHIT6 NMUR2 ZNF211 AIMP2 RANBP3 H4C5 FOXP1 DBN1 H3C10 LIMS1 MIEF1 LPIN1 DTL SLC67A1 CLCN5 FCGRT SLC29A1 CCNB2 LEFTY2 DRAM1 ZNF410 GOLM2 SMOX NUDT4
KCNMB1 ZMYND12 WDR48 TRIM46 PFN1 SLC35A3 BRWD1 ZMIZ2 SEC62 ACP4 NFKBIB ZNF174 TIAM2 RHNO1 CYB5A CENPT ARHGEF39 HDHD5 LRRC55 PM20D1 TTC14 USO1 YPEL1 TRMT61B TSC1
ZNF300 DNAJA2 DNAI4 MAN2A2 PFDN4 USP44 DPPA4 SCD ZNF726 ATP6V1D HTR1B CRISPLD1 LPAR1 SDF4 AFAP1 ZNF772 RNF148 PIGH NBPF4 SNX2 SP4 KCTD9 BCL9L XRN2 COPS4
TBC1D26 MCM3 TRMT13 IMMT ZNF627 KCNJ14 RHBG UBQLN2 TMEM154 ALDH1B1 CACUL1 AGPAT3 RPA2 TRHR NPAT GLB1 PRSS36 TSC2 FER HCFC1R1 AGTPBP1 DNAH2 RPS13 MRAP2 CXCL16
LRWD1 STK39 SRRM1 METAP2 MC5R LMF2 SDF2 ZNF770 DCAF12 DEPDC4 NSUN6 GBA1 EIF2B3 IMPACT TKT KREMEN2 VPS50 TPCN2 SLC7A8 PDE7A PSMA1 SIRAL1 ZNF703 SLTM HRH1
SPCS2 PSCA NFASC EEF1G OR1Q1 LRP10 ARL17B ANXA8L1 MYL12B SLC22A15 CALCOCO2 EFNB3 TGFBR2 PLG CACNB3 SPPL3 PES1 GOLGA3 ATPAF1 ATP8B3 ARHGEF10 DUSP28 ST14 PTPN6 RPL6
ZZZ3 CEBPZ MYO7B PRKAG2 KLHDC10 ACTG1 TSPAN1 SLC27A3 PLCXD1 PRM2 FARP2 CALHM3 GLRX2 NAE1 SLC8A2 DEAF1 MORN3 ZNF532 AGPAT5 PDE4DIP SC5D RALGAPB PSENEN HERC6 TRPV4
MBTPS1 AUH FGD5 COX7A1 SLC12A9 EGR3 SMYD3 ARSL LHX2 PXT1 PDE9A CC2D1B GREB1L CFAP91 INVS TEPSIN HAT1 ABCC11 IFI27 RITA1 GLIPR1L1 ASIC3 GPAT2 BPNT2 CNOT9
CLEC2B HNRNPR MARK3 DDX10 NDUFV1 CRYBG1 RAB28 GLIPR1 ARL1 SYCP2L FYRD1 TARDBP GIPC2 DMRT2 MAP7D2 TNK2 PSME2 SIRAL2 STAP2 CNNM4 THUMPD3 NFYB MRPS18A COL4A6 COL6A1
PRSS50 PARPBP OSBPL5 TMC1 DRC1 PLPP6 ATP6V1B1 UBE4B C1QL4 CDC14B GPX3 LYZL2 CLDN1 CEP120 PSMD14 NHLRC3 TMEM131L DUT LIMD2 LDLRAP1 SNX10 SOX12 MRPL49 HNRNPDL CYTIP
ATP2A3 PNPLA4 RGL2 PHF10 PLXNC1 UAP1 CDH13 MTMR8 RUNDC3A OXCT2 MBIP HADHB ZNF555 TGM4 COPS7A PPID EDC3 LANCL1 LY6E GHDC GJA4 CCT3 OAZ3 GNAL PROKR1
USP21 ATXN7 ABCA8 TBC1D10A KIAA1549 OGFOD1 SVIL UNC45A PJA2 GRID1 COASY ANKRD27 ADD3 SNF8 APRT ECHDC3 SENP5 ZNF207 AFAP1L2 PPP2R3B UBR1 CLCF1 SEC16B IFT57 KANSL1
CCDC81 SURF1 ZNF493 SNX4 ABCG2 KCND1 ENPP3 SLFNL1 FANCB KCNJ15 DYNC2H1 SCUBE3 EXOSC10 MICAL1 RAD1 HES4 CAP2 HAS3 EIF4EBP1 TPRKB LRRK2 SLC39A11 VARS1 SLC2A14 SLC7A4
C1D INCENP CSTF3 TSEN15 KIF3A RSPO1 TRIM48 MGLL AOC1 ZNF230 DSTN SEMA7A PPP2R5A KRT23 JPT2 TMTC3 SDR42E1 GHR EIF4B ABR KCNN4 SELPLG RPS25 TIMM23 DPEP1
SPMIP9 ST6GALNAC3 WNT5A PIM2 PRR7 BCL7A C14orf180 RUSC1 TSSK2 TSC22D4 SP6 DNAH10 WDR81 PIK3IP1 SCARB2 FANCE RGS9BP PTGES RPS3A ALDH18A1 SIGMAR1 ENDOU DSP KLRD1 FKBPL
TRUB1 ZHX2 TIPARP ITLN1 YOD1 TBX3 BRD9 VRK2 SNX14 CNTN2 DAW1 CATSPER2 RND2 VNN2 S1PR3 PGLYRP2 RACK1 KRTDAP PGAP4 CLDN15 GLT8D2 EXOC3 SAMHD1 MGMT ACD
SLC15A2 FOXB1 GNB1 PTPRD PUM3 ACACA CASR RPL37 BAZ2A GOLGA4 EAF1 UBE2D2 GADL1 ZSWIM3 RPS15A CBX3 PDLIM2 SLC4A4 ODF2L COL23A1 TMEM239 RAD54L C6orf89 COBL OGDHL
TMEM163 AK3 ZNF575 MECR STT3B RPS27A AZIN2 DMAC2L PLBD2 TMEM38A MRGPRX3 VPS35L RIMKLB MKNK2 VPS8 EPHB3 ATG2A HDLBP CFD TMEM14C ZNF479 MKLN1 HELQ GPR31 CMTR1
FMR1 PRR5L MAP3K3 TAF1L MSR1 ASB14 KIFAP3 GPBP1 PID1 RIC1 ERMAP BCAT1 TASOR OGT NCKAP1 MTBP RRM2B CRTC2 EXOC2 LSM14B OSER1 SMAD1 BCL2L12 SRPX2 CRISP3
ESRP2 URM1 CCDC136 TDRD5 G3BP2 AUNIP CD200R1 PLEKHA1 ZKSCAN8 FCSK ARMCX2 LRPAP1 TMEM138 RPS6KC1 DNAJC22 ITIH5 KCNQ1 DUSP4 MFGE8 SPRYD4 CNOT10 SVEP1 RNF146 ZNF788P CCDC116
CPSF3 TSHZ2 CC2D1A PDAP1 FDXR AGBL3 AKR7A3 FAM131A ZNF618 JADE1 TMPRSS11B SMCHD1 POF1B CHST2 MUTYH ZNF846 NOTUM AGTR1 AKAP17A CDKN1B GIMAP4 CPS1 ZNF280B AP2A1 AIDA
TP53TG3B ARF1 UGCG NOC3L AP3B1 CLTCL1 NDUFB10 DHX36 C19orf12 ATG7 MCMBP ANO10 B3GLCT HMCN2 SIVA1 VPS51 MICAL3 IRAK1 CCDC14 FATE1 TAF8 ABCA12 UCN FABP4 HNRNPU
NANS PIWIL2 ADAM9 SYTL5 ZDHHC12 SETMAR MEMO1 PSMD12 J3KTN4_HUMAN STK10 MAL TMEM35B HSFX1 MTRFR ANKH HGS CFAP52 TPD52L2 RPS16 CNOT11 TMEM184B HDAC5 CABS1 MYEF2 ZNF91
ZFYVE27 DNAH1 TXN RBM25 MT-CYB DNAJC16 AGPAT2 MTHFD2 ZNF672 SRP14 RBFA BATF2 CTH SDC1 WDR73 RNASE1 APMAP SLC9A9 SPATA17 TMEM161A FAM174B RBMY1F NAGA P4HA3 DOCK6
TRAPPC2 VPS16 COL4A4 INTS6 P2RY2 GSTM2 EXPH5 CGB5 SRD5A1 FOXRED1 F3 PPFIA2 PCBD2 RIF1 ADAM18 LYPD5 RAD18 ACTA1 SLC25A31 GGA1 B4GALNT3 NXT1 SETD2 AZIN1 ASIC1
GKAP1 SRSF11 BANF1 ADAM29 ZNF461 MKS1 MANSC1 SPTSSB RPS2 PAPOLA RTEL1 CDNF ITGBL1 TRAF5 COL5A1 DUSP7 CFLAR MYORG EDNRA SLC38A12 AKT2 RNFT1 SNAP91 NDUFC2 ANO6
LRTOMT LARP1 APOH AFG2A BRD8 GNPDA1 TWF1 SPPL2A HRG EXT1 RAB17 ACTA2 SERHL2 MED26 ISYNA1 PRORP DNAJB12 ARMCX6 ARHGAP30 KPNA2 DKK3 SMAD5 IL6ST GALNT9 SLC26A9
PPOX RBM44 NUP210L SNRNP70 HUWE1 KAT8 FCGR2A ISL1 NKX3-1 FAM133B FBXO30 CREM RAB5B KCNJ8 SMCO3 MTHFD2L MEAK7 HINT2 SCRN3 MARVELD3 CETN1 C1QBP SLC19A3 TNFSF4 FMR1NB
SNRPN DUS3L ZSCAN4 DNAJC5B PCSK6 KRTAP6-2 MYCBP ZFAND4 DNASE1L1 USP2 RAB34 SLC25A39 IDH2 YIF1B HACD2 OPALIN TRA2B MPHOSPH8 GNB5 HNRNPC GABPB2 DNM3 NELFB USP24 PLPP7
CYP2A6 TEX28 SUB1 ANK3 CTDSP1 MZF1 CRAMP1 SLC4A10 AATF EIF2AK1 C9orf72 GALR3 TNRC6B CTTN MFSD11 VIL1 LACTB2 CLCN3 HNRNPH3 CDK15 ATP1B3 ZBTB8B PRELID2 CSNK1E TTC21B
HMGCS1 SUSD4 SART1 PRUNE2 CYB5B GNA13 PP2D1 PLXNA4 OR1E1 MIOS CPNE2 Q02387_HUMAN PAQR8 KRT72 KRT33A NDUFA11 TOR1AIP1 ARFGEF1 PRL NDN ICAM1 ARID4B CXADR RABGAP1 NRP2
CBLL2 AVIL VPS53 CCL13 THAP6 INSIG1 EIF2AK3 DLAT TEX11 LMBRD1 ZHX1 ZNF14 POLG2 DAPK1 SYNCRIP UBXN6 PLCH1 IL4I1 PSMC6 FANCA EPHA6 AMPH RBM7 PLXND1 ING3
RHOD HNMT SLC35E2B GRN CEP97 CLK2 MRPS28 ZNF709 DPH2 PLSCR4 CDH1 ZNF135 NSUN4 IDH1 RRS1 AK2 RASGRP1 SLK INTS7 RAB25 ATRIP PSPH S1PR1 MYB IL33R
SSR3 AP4E1 IPPK ANKRD33 RNF185 SNX29 MAMDC4 NKIRAS2 IST1 CNOT6L SPAG16 SLC33A2 OLFML2B IPO5 KDM2A ESCO2 NHERF2 SIAH1 LGMN ZDHHC23 ELAVL1 MORF4L1 TGFBR1 ZPLD1 DCTN5
NDUFA10 CD44 CISH HSPA8 TRIML2 SOCS5 ZNF662 ALG9 TOM1L2 ARHGEF1 ID1 SLC25A3 ZNF221 N4BP3 AGAP1 DNAJC2 GAA TBC1D3F ZDHHC19 VCL DEFB1 FAM185A FOXI2 ZNF548 COMMD10
THRA TELO2 ADGRE1 ACBD4 PMP22 CD70 NT5C3A PPP4R1 NDUFA8 FHOD3 BBS4 TOE1 OR5H14 RORC SF3A1 CSH2 RAB1A PDZD8 GABPB1 RIGI SAMD9 DMPK CCDC86 CHCHD7 WASH6P
GALNTL5 GDI2 PACSIN2 IRF2BP1 TGIF2LX RRP15 TCP11L1 CPNE4 BBOF1 NRBP2 ZBTB39 B3GNT2 ZNF552 KCTD3 NSFL1C NELFA LRCH3 CCDC146 PRDM16 COMMD1 ADO LAMP3 QRSL1 GPBAR1 TLR2
ZNF500 C9orf78 LPGAT1 GATM TP53INP2 STRN4 SGSM2 CDH6 KMT5B RAD50 ZNF700 CGB7 GDPD3 IL18BP TGDS GSR TPRN TP53TG5 CDK19 NAT10 LSM6 TDRD1 NEK2 SKP2 THAP2
CEP57 IFI16 TM7SF3 DROSHA ATP6V1E2 RBM15 ZPBP ZNF385A ADAMTSL5 NIPAL1 ASRGL1 ALDH9A1 CUL7 BEX2 ZC3H14 RRAS2 DRC4 CCNG1 GBP2 CHMP1B RABEP1 SLMAP CEP128 MSTO1 SP140L
EVI5L SNX31 TCTN3 MNMIP1 ARHGDIA ENOX1 RINL TMEM245 MAP4K2 ADM G3BP1 NSMAF ZNF559 PIGM PCNA TOLLIP FOXI1 SLC34A3 FBXW2 HAUS8 CGGBP1 CLEC12B NMU ZBTB49 APOL6
NOB1 CFDP1 USB1 NEFH TOB1 GCK HINFP DRC11 H2BC6 CEP164 RABAC1 GABARAPL2 MTA3 SSX4 METTL13 EIF1AX LRRN4 GNRHR ABHD13 ATP5MF MYO9B WWOX TYMP ITGB1BP1 DAPP1
GPX2 DDC ANKRD13D MAGEL2 GJB3 SMARCA5 WDR13 SPHK2 TWIST1 PEX26 TCP11 MAVS SLC30A2 USP48 PLCL2 DAPK3 HHAT ARF4 PEPD C16orf46 TAPBPL ABCB7 RLBP1 CATSPERE PRKAR2B
PYCR2 UBXN1 DDHD2 DPM1 JOSD2 CLEC4E ZNF595 POLR2J2 FAXC FABP7 ATP6V0E1 ACSM5 CRNKL1 CLDN12 MTAP CTRB2 FGB CCN1 ADPGK MT-ATP8 INSR DNAAF3 POPDC1 ENGASE TYW1
PHETA1 HECW2 EPCAM ZMYND15 SERPINB1 TMEM43 TMEM41A COG2 RBMXL2 DDX53 FSD1 FOXO3 KHNYN MLL4_HUMAN LRRCC1 DIO1 EXTL3 ZNF501 RNASE9 ASTE1 OR5A2 NUP160 ZNF254 COL4A1 REG3G
TMEM25 FLVCR2 FIMP1 MYL5 ZNF641 HSPD1 IGSF1 CFAP45 HNRNPD ZNF510 IFT20 PRELID1 DDIT4 PGGT1B CCIN ZNF799 NDUFA2 XRCC2 MRPL51 CCDC91 PDE12 ZNF782 NOSIP ICE2 RIC8A
AP1S2 ZNF281 FGFR1OP2 FGFR4 MIDN PDGFRA TACC1 MAPKBP1 LIPA SLC29A2 FOXA3 LRFN4 BABAM1 NISCH ST6GAL1 NUDT13 USH1C AOC3 SLC9C1 ARMC1 LSG1 MAD2L1 NR2C2 P3H4 AQP8
MIPEP NDUFA5 MMP26 EFCC1 APLF FBXO17 NEMP2 PRDM9 TDO2 KMT2C POLD4 FN3KRP SCML4 OSBP2 SACK1D TSPAN17 RAD23B SPSB3 CHD1L ALMS1 ITGA11 SESTD1 ZFYVE28 CEP70 PALB2
CD300LG SLC16A5 KIF20A RB1 TOMM70 CGB8 PAPPA2 TMEM88 MSC MED21 SERPINB7 MYH9 YWHAQ ZWILCH SLCO4A1 SEC13 DAO ATMIN ELP2 LDHA STAT5A KDM2B CCDC87 ZNF175 NMUR1
EPN3 EARS2 PPP4R4 ALKBH8 BLOC1S6 WDR93 H3-4 SAV1 CEBPA OR8D2 SLC5A2 CNDP2 FKBP2 FNBP1 C1GALT1 DUSP9 HSD17B11 MCM10 SERTAD4 RFX5 CIPC UPK1B LTBP3 RSRC1 BRAT1
ZNF280C TMED4 PI3 STMN1 TRAF7 ADA SLC60A1 ZNF233 SGCB TRMT2B KLF6 SPMIP4 XRRA1 PRNP OGFOD2 MT1H NFE2L3 CEP135 TEX38 TPX2 KHSRP SLC9A8 RFX7 OR51G1 EPYC
ZDBF2 PSEN2 BARHL1 SPDYE2 TMEM184C HAGH AZGP1 CCDC93 KCNIP1 TMEM44 MTMR6 PPP1R16A ISG20L2 TRMT10C UQCRH CEP104 XKR9 AGA TSGA10 IFRD1 SSR1 TSPAN2 TNFRSF11B ADAM10 TTI1
LARP1B ADCK1 LARS2 SSR2 SSX1 ZNF48 FZD6 RPS23 CEP20 BLCAP PLEKHH1 NAA25 USP36 PRAME FAM8A1 PTTG1IP DNAAF11 SP8 TXNDC15 AKR1B15 ADRA2A TBX1 TBCE ZNF24 PPDPF
GPX4 NFIX COL16A1 LAMP1 COMMD8 LXN ZER1 ENDOG GGT1 PIGG PRXL2A PGLS PLAAT5 MRPL28 GFRA1 PRRT2 KCNS2 ESPN SELENOW UBN2 BBIP1 CDC27 LEPROT TPM3 IFT46
ZNF19 MLF2 PPP6C NDUFS2 SOX9 SNAI2 PKN2 SZT2 YY1 DCTN4 ADAMTSL4 TINF2 FOXD4 CEP152 EIF3L COLEC10 TINAGL1 LEP ZNF284 IARS2 BMX HMMR SCAPER TMEM128 ITGA3
ANGPTL2 TTLL5 RASD2 FARP1 TOMM40 UGGT2 IMP4 DEGS1 SMN2 IPO8 EML3 THBS2 SPATA20 SRP54 TRIM52 FIBIN TBC1D14 UBAC2 ETFBKMT HARBI1 TNFSF12 COA7 SLC30A5 ACOX1 TGFB1I1
KIF1B ADCYAP1 OSBPL3 BCO2 XAF1 SLC25A45 FAM174C KBTBD8 AKR7A2 SEPTIN1 BMERB1 CRIPT SEC31A RAP2C GLMP SKA1 ENG LUZP1 ZNF213 FAM163A PEG10 TLK1 ACSBG1 CCNB1 DDI2
NELFE VWA2 TNFRSF9 IQCB1 TGFBR3 KCTD17 DFFA LYPD4 KPNA3 IPO4 SLC43A3 ELSPBP1 UBXN2A PTK2 POGZ JAM2 ABCB5 CES4A RPL36 ITGA5 ADCYAP1R1 ADAR WDR4 GRM1 AMFR
TCF7L2 ADAM15 TRMT1L LDB3 GLIS1 RNF31 NDUFA13 SPATA18 ARHGEF40 A1BG CHAF1A COMT DAG1 DCD BTN2A1 ADD2 FLACC1 BBX GPATCH11 CHPF TMEM63C PIWIL1 ALDH1L1 DHODH POLR2F
ZNF18 UBE2S KIFBP LRRC8E WDR45B MX1 RB1CC1 EEF1AKMT1 ANTXR1 FCER1A SPEF1 LRRC3B GTF2I SHISA5 TMEM220 RHOXF2 MEOX1 RBM41 C18orf32 FLAD1 OR10AD1 EHMT1 MED18 KRABD5 MORF4L2
RPL9 TOMM6 ZNF444 KIRREL1 L3MBTL2 PKP3 PEX11G RAB6C OXTR TET2 Q96MC4_HUMAN ACTN4 TRUB2 CACNA1H CAPN11 PRPSAP2 SGTA KCNMB2 BANF2 KCNN2 SLF2 ACOX2 CNN3 HHIP TIMM13
TLE2 ZFP90 MIER1 KIAA1191 CDC7 DBF4 MRPL34 TRMT2A TBK1 IRF5 POP5 KIF14 ANKRD28 ULK2 TAPT1 POLD3 ALG2 OR7A17 RBM23 APOBEC3B IGLL1 TCF21 BSPRY PITRM1 ORC4
CTBP2 DAP FAM53A PCDH12 SRD5A3 BLVRA CD36 ODAD1 CLCNKB MMUT MTCH1 EPC1 OR7A10 RAVER2 UBE2N TEX22 CYB5R3 ANP32B ILDR1 CRCP LRRC8B RPS28 SERTAD3 ANKRD23 ACBD3
SWSAP1 TRIM49C AKIP1 WAC POLB PAK2 ALDH5A1 ZNF676 TMEM161B PSMC3IP ZNF280D PNLDC1 NBEA DGUOK ACAT2 RNF19B HDGFL2 GPATCH1 HYKK UTP14A ELK3 USP14 CIZ1 CSN2 H3C12
TRIM11 EIF3D ARMC10 ZNF701 WDR1 UGT3A1 CHP1 C1QTNF5 ORC3 DCP2 VGLL1 GBP4 TM4SF19 PDGFRL CDK20 MACROH2A2 RGMB RCN2 TEX13A DAZ1 HSPA4L FEZF1 KL PFKL TRDMT1
FN1 GDNF MBD2 LETMD1 MUC20 NOX5 MRPL36 USP9X FARSB MEN1 GLO1 TXN2 ARHGEF3 GOLGA2 SERINC1 KIF23 BLOC1S3 LOXL3 ANKRD20A1 ITPR1 FNDC8 ANGPT4 TMCO1 CAVIN1 C4orf46
IL13RA2 CPD FUT5 C19orf33 TLR8 ERH APOO GNRHR2 VMP1 PSME4 COX7C SLC52A3 ALDH3A1 NCLN ACSF2 SCNN1D TICRR SAMD9L ETS1 TST RPL35A CRYGD GNG11 GPR34 SLURP1
MCCC2 CASP1 RBBP5 RGPD2 KCNS3 JAGN1 PLIN2 PXDNL LSM5 PTPN23 TSPAN5 TMEM14B RNF17 ZCCHC13 IRX2 BACC1 DEFB108B NUDT5 ASL PNRC2 SSR4 SH3BP2 USP13 AGR2 RHBDF2
SPMIP6 POLR3B CMKLR1 ZNF440 LLGL2 ZBTB1 UNC80 PIGF ALDH4A1 ATP9B EEPD1 LZTFL1 CSH1 HSPA13 EFHD2 TNFSF15 RPS21 PLEKHF1 VTCN1 UBR5 BRCC3 KLHL10 UXS1 STK38 PROK2
RETSAT ZFP1 ABI3BP ZNF415 MAF1 GK2 WSCD2 CNTD1 SRCAP ASMTL GPBP1L1 TNFRSF21 TMPRSS13 RBM4 SLC6A14 CDH5 UTP6 CMTM3 GPATCH8 PPM1K MAGEA11 RMDN3 TOM1 EGFL6 NFIC
VPS54 GRK5 ABCC4 TIMM9 IL17RD CGNL1 EGLN2 GOLGA6A DENND2B KPNA1 TRIO TNKS ARMC3 ZNF354C ZNG1E NFKBIZ ANTXR2 CHAF1B CAPN10 CYFIP1 AGXT2 DOCK11 JHY HMG20A RPS8
TDRP EIF2AK2 PI4KA TMCO5A IDH3G SP1 MYADML2 ANGPTL1 BAG1 NSRP1 PLAUR H3C8 SGMS2 SLCO1C1 HPD LETM2 DENND4A DEPTOR SATL1 TRIM61 BHMT2 POLR1F TRMT44 NOXO1 DIS3
ATAD3B ZFAND6 PIN4 GATA2 SF3B3 LAS1L SPANXB1 TMBIM4 SPATA19 GUCY1B1 ZNF57 GFM1 SCCPDH MAP2K4 SLC28A2 ARHGAP27 ZBED2 ERI2 GAR1 BMPR1B JAKMIP3 SLC1A1 CYGB PPP2CA ARFGAP2
DNAH7 ATP10A FGF8 RILPL2 MRPL24 ATG13 PHB1 P2RY1 ANLN EDN3 FHIP1B RGPD1 RPS26 POFUT4 KLF4 UBE2D4 ERBIN ZNF569 NDST2 RANBP3L DNHD1 LHX4 ZNF585A ACAD10 IMPA1
NLRP4 FBXO11 ARPC4-TTLL3 DNAH8 UBE2I KIF18B FOLR2 PEF1 XPNPEP2 PLLP PPP2R2D CFAP74 MTREX ANAPC4 ITGA4 SLC35B2 UQCRC1 CPT1C ZNF71 PGK1 BOD1L1 SLC35D2 LRP2 USP54 NBAS
BOD1L2 AQP5 SKP1 ALKBH7 SH3YL1 OSGEP ZNF345 MYL6B ANXA4 DNAJC4 MAPKAPK5 NOD1 TXNL4B GAK STS CENPI LDHC SV2B TRIM60 ABITRAM RBM5 TATDN3 WASF1 MXD1 SLC16A1
USP20 IRS4 TMEM179B DCAF1 CEP192 HBS1L MAP3K15 CFL2 ELL2 SPIN2B KCNK5 PDILT IP6K2 BRMS1 CLPX SP140 PTPN9 SLC30A6 LMCD1 TGM1 KPNA4 FAM9B KDM1B UBE3B ATOH8
ARHGAP22 PELI3 MAMSTR IKBIP POLR2J3 MRFAP1L1 PDK2 RFESD PNPLA1 COBLL1 NAA38 SYPL1 ARHGAP19 ESRRG EIF3B FRAT2 NGRN PPIC HSPA4 TMEM69 OPTN TBC1D3G CIMAP1A CHMP7 OPCML
NOP58 PDXK SPTSSA PLEKHN1 PC MCUB TANK LIFR HIC2 ADGRG6 GJA9 KRAS DYSF RNF24 HORMAD1 FGF9 SECISBP2L ETNK2 FAM107B ODF2 ABI3 CTSB KDR CEP43 ING4
ACP3 IFIH1 PPM1F SMARCC1 CHEK2 SPAG8 PTPN11 DAP3 SLC22A23 GNAI2 ASAP2 OSTC ERVW-1 CFAP65 WASHC3 DIXDC1 CARS2 ACTL7B TMEM80 KCNMB3 CEND1 EHHADH PPP3CB PTMS S100A6
SLC39A13 PDF STN1 METTL3 ARSK MRPS5 APOBEC4 MYL9 CD40 HNF4G FCN3 NUDT16L1 NUMB LRRC26 ALPP RBX1 F8WCA3_HUMAN HDDC2 VTI1B TRIM6 TJP3 NBR1 DMRTC2 SLC35H1 NADSYN1
DNAJB6 AVPI1 IRX2-DT ARHGEF10L UBE2D3 WNT6 SLC11A2 RRM1 SGK3 ZNF451 PRR16 PHLDA3 NHERF1 GORAB ACYP1 PRKAR1A VKORC1L1 KARS1 SINHCAF PTPRC APBA2 MCU ANKFY1 MSL1 OR6X1
